Set: cobalamin binding
Organism: Homo sapiens
Source: Harmonizome dataset GO Molecular Function Annotations
Set type: molecular function
Association: gene-molecular function associations from curated gene annotations
Measurement: association by literature curation
Interacting selectively and non-covalently with cobalamin (vitamin B12), a water-soluble vitamin characterized by possession of a corrin nucleus containing a cobalt atom. (Gene Ontology, GO_0031419)
Link: http://amigo.geneontology.org/amigo/term/GO:0031419

Genes (9):
- CBLIF (cobalamin binding intrinsic factor)
- CD320 (CD320 molecule)
- CUBN (cubilin)
- LMBRD1 (LMBR1 domain containing 1)
- MMACHC (metabolism of cobalamin associated C)
- MMUT (methylmalonyl-CoA mutase)
- MTR (5-methyltetrahydrofolate-homocysteine methyltransferase)
- TCN1 (transcobalamin 1)
- TCN2 (transcobalamin 2)
